LINC01281
Homo sapiens, Enrichr library lncHUB lncRNA Co-Expression

Set type: genes whose expression correlates most with the named gene across public RNA-seq samples
Resource: https://amp.pharm.mssm.edu/lnchub/

Genes (100):
- ACAP1 (ArfGAP with coiled-coil, ankyrin repeat and PH domains 1)
- APOBEC3D (apolipoprotein B mRNA editing enzyme catalytic subunit 3D)
- APOBEC3G (apolipoprotein B mRNA editing enzyme catalytic subunit 3G)
- APOBEC3H (apolipoprotein B mRNA editing enzyme catalytic subunit 3H)
- ARHGAP25 (Rho GTPase activating protein 25)
- ARHGAP30 (Rho GTPase activating protein 30)
- ARHGAP9 (Rho GTPase activating protein 9)
- BLK (BLK proto-oncogene, Src family tyrosine kinase)
- BTLA (B and T lymphocyte associated)
- CALHM6 (calcium homeostasis modulator family member 6)
- CCL5 (C-C motif chemokine ligand 5)
- CCR4 (C-C motif chemokine receptor 4)
- CCR5 (C-C motif chemokine receptor 5)
- CCR7 (C-C motif chemokine receptor 7)
- CD19 (CD19 molecule)
- CD2 (CD2 molecule)
- CD27 (CD27 molecule)
- CD28 (CD28 molecule)
- CD37 (CD37 molecule)
- CD40LG (CD40 ligand)
- CD48 (CD48 molecule)
- CD5 (CD5 molecule)
- CD53 (CD53 molecule)
- CD6 (CD6 molecule)
- CD74 (CD74 molecule)
- CD79A (CD79a molecule)
- CORO1A (coronin 1A)
- CRTAM (cytotoxic and regulatory T cell molecule)
- CTLA4 (cytotoxic T-lymphocyte associated protein 4)
- CXCR3 (C-X-C motif chemokine receptor 3)
- CXCR6 (C-X-C motif chemokine receptor 6)
- CYTIP (cytohesin 1 interacting protein)
- DEF6 (DEF6 guanine nucleotide exchange factor)
- FASLG (Fas ligand)
- FCER2 (Fc epsilon receptor II)
- FCMR (Fc mu receptor)
- FCRL3 (Fc receptor like 3)
- FLT3LG (fms related receptor tyrosine kinase 3 ligand)
- FOXP3 (forkhead box P3)
- GNGT2 (G protein subunit gamma transducin 2)
- GPSM3 (G protein signaling modulator 3)
- GZMK (granzyme K)
- GZMM (granzyme M)
- HCLS1 (hematopoietic cell-specific Lyn substrate 1)
- HCST (hematopoietic cell signal transducer)
- HLA-DOB (major histocompatibility complex, class II, DO beta)
- HLA-DPB1 (major histocompatibility complex, class II, DP beta 1)
- ICAM3 (intercellular adhesion molecule 3)
- ICOS (inducible T cell costimulator)
- IGFLR1 (IGF like family receptor 1)
- IKZF3 (IKAROS family zinc finger 3)
- IL12RB1 (interleukin 12 receptor subunit beta 1)
- IL16 (interleukin 16)
- IL21 (interleukin 21)
- IL21R (interleukin 21 receptor)
- IL2RG (interleukin 2 receptor subunit gamma)
- ISG20 (interferon stimulated exonuclease gene 20)
- ITK (IL2 inducible T cell kinase)
- KLRB1 (killer cell lectin like receptor B1)
- KLRK1 (killer cell lectin like receptor K1)
- LAG3 (lymphocyte activating 3)
- LIMD2 (LIM domain containing 2)
- LPXN (leupaxin)
- LTB (lymphotoxin beta)
- LY9 (lymphocyte antigen 9)
- MAP4K1 (mitogen-activated protein kinase kinase kinase kinase 1)
- NCF1 (neutrophil cytosolic factor 1)
- NCR3 (natural cytotoxicity triggering receptor 3)
- P2RY10 (P2Y receptor family member 10)
- PDCD1 (programmed cell death 1)
- PLA2G2D (phospholipase A2 group IID)
- PSMB9 (proteasome 20S subunit beta 9)
- PSTPIP1 (proline-serine-threonine phosphatase interacting protein 1)
- PTPRCAP (protein tyrosine phosphatase receptor type C associated protein)
- PYHIN1 (pyrin and HIN domain family member 1)
- RAC2 (Rac family small GTPase 2)
- RASAL3 (RAS protein activator like 3)
- RHOH (ras homolog family member H)
- S1PR4 (sphingosine-1-phosphate receptor 4)
- SASH3 (SAM and SH3 domain containing 3)
- SEPTIN1 (septin 1)
- SIRPG (signal regulatory protein gamma)
- SIT1 (signaling threshold regulating transmembrane adaptor 1)
- SLAMF6 (SLAM family member 6)
- SLAMF8 (SLAM family member 8)
- SNX20 (sorting nexin 20)
- SP140 (SP140 nuclear body protein)
- TBC1D10C (TBC1 domain family member 10C)
- TBX21 (T-box transcription factor 21)
- TIGIT (T cell immunoreceptor with Ig and ITIM domains)
- TIPE2 (TNF alpha induced protein 8 like 2)
- TNFRSF13C (TNF receptor superfamily member 13C)
- TNFRSF9 (TNF receptor superfamily member 9)
- TRAF3IP3 (TRAF3 interacting protein 3)
- UBASH3A (ubiquitin associated and SH3 domain containing A)
- VAV1 (vav guanine nucleotide exchange factor 1)
- WAS (WASP actin nucleation promoting factor)
- XCL2 (X-C motif chemokine ligand 2)
- ZNF80 (zinc finger protein 80)
- ZNF831 (zinc finger protein 831)
